Organism: Sus scrofa
Source: Gene Ontology annotations
Aspect: biological process
Evidence codes: IBA biological aspect of ancestor; IDA direct assay; IEA electronic annotation

Genes annotated directly (6):
- ST8SIA4 (ST8 alpha-N-acetyl-neuraminide alpha-2,8-sialyltransferase 4): involved in, IEA
- C17H20orf173 (chromosome 17 C20orf173 homolog): involved in, IBA
- ST6GAL1 (ST6 beta-galactoside alpha-2,6-sialyltransferase 1): involved in, IBA; IEA
- ST6GAL2 (ST6 beta-galactoside alpha-2,6-sialyltransferase 2): involved in, IBA
- ST3GAL2 (ST3 beta-galactoside alpha-2,3-sialyltransferase 2): involved in, IBA; IEA
- ST3GAL1 (ST3 beta-galactoside alpha-2,3-sialyltransferase 1): involved in, IDA PMID:19820709; IBA; IEA

GO term: sialylation
The covalent attachment of sialic acid to a substrate molecule.
Identifier: GO:0097503
Parent terms: is a macromolecule modification
